Organism: Danio rerio
Source: Alliance of Genome Resources disease annotations
Evidence codes: IEA electronic annotation

Associated genes (1):
- camkmt (calmodulin-lysine N-methyltransferase): implicated via orthology, IEA based on Camkmt (Mmu)

Disease: hypotonia-cystinuria syndrome
A syndrome that has material basis in homozygous deletion on chromosome 2p21 that disrupts the SLC3A1 and PREPL genes. The deletion ranges in size from 23.8 to 75.5 kb. Itis characterized_by neonatal and infantile hypotonia and failure to thrive, cystinuria type 1 and nephrolithiasis, growth retardation due to growth hormone deficiency, and minor facial dysmorphism.
Identifier: DOID:0060858
Synonyms: cystinuria with mitochondrial disease
Parent terms: is a chromosomal deletion syndrome; is a intellectual disability; is a mitochondrial metabolism disease; is a Muscle Hypotonia; is a Craniofacial Abnormalities; is a cystinuria
